Organism: Rattus norvegicus
Source: Rat Genome Database disease ontology annotations
Evidence codes: IMP mutant phenotype

Genes annotated directly (2):
- F8 (coagulation factor VIII): treatment, IMP PMID:27060449
- F8em1Sage: treatment, IMP PMID:27060449

Disease: Hemophilic Arthropathy
Joint degeneration following recurrent bleeding episodes in patients with severe hemophilia.
Identifier: DOID:9004755
Parent terms: is a hemarthrosis
